Organism: Homo sapiens
Source: Enrichr library Azimuth 2023
Set type: marker genes of a cell type
Resource: https://azimuth.hubmapconsortium.org/

Genes (9):
ARL15, EMCN, EPAS1, FLT1, MECOM, NEBL, PCSK5, PLCB4, VEGFC

Gene list: Adipose-L2-hEndoA2
